# transposable element silencing by mRNA destabilization

Organism: Homo sapiens
Source: Gene Ontology annotations
Aspect: biological process
Evidence codes: IDA direct assay; IEA electronic annotation

A transposable element silencing mechanism in which mRNAs transcribed from transposons are targeted for degradation.

Genes annotated directly (4):
- PIWIL2 (piwi like RNA-mediated gene silencing 2): involved in, IEA
- TUT4 (terminal uridylyl transferase 4): involved in, IDA PMID:30122351; IEA
- MOV10 (Mov10 RNA helicase): involved in, IDA PMID:30122351
- TUT7 (terminal uridylyl transferase 7): involved in, IDA PMID:30122351; IEA

Identifier: GO:0141008
Synonyms: post-transcriptional retrotransposon silencing
Parent terms: is a transposable element silencing; is a mRNA destabilization
